PMC3414492-pone.0040521.s005.xls-Sheet4 Acquired Resistance Up-sym
Homo sapiens, Enrichr library Rummagene signatures

Study: PMC3414492
Set type: gene sets mined from supplementary tables of open-access papers
Resource: https://rummagene.com/

Labelled up (182):
RNF31, PARP14, COL10A1, SLC38A10, CAD, TENT5C, TCIRG1, RPS6KA4, PDLIM7, PHGDH, POLD1, FKBP2, ZMYM3, FLRT3, RPS19BP1, TEAD4, EEF1A2, TLE6, NKD2, PARP9, SLC7A2, SOX4, RRM2B, ASCL2, SNF8,
IL4I1, MORC2, MMP3, IRF7, PCNX3, KCTD2, RASSF7, MYOM2, MYO19, ITLN1, PCDHB16, SLC39A7, LRRC45, SHISAL1, SACK1A, MANBAL, STAT1, LARGE1, BARX2, IFI44, AKT1S1, CDK12, LRRC73, UBE2Z, TIMELESS,
MIF, SCRIB, EMC9, PLLP, ACTR1A, MX2, CSTF3, MX1, TSPAN31, GMPPB, ARHGEF4, COMP, TMEM63B, GGA3, PARP10, SDC1, HFE, IQCC, SORBS2, NTMT1, COX20, RBCK1, GFPT2, SNX33, MST1R,
HSD3B1, PRPF19, DEDD2, TPD52, SRC, MYLK2, SUMO3, AARS1, TRAPPC3, MAFA, PTPRU, BIVM, SUMF2, FASTKD4, U2AF2, SYT4, CLTB, TYMP, CNOT4, EPHB6, SORCS2, FARS2, TSPAN17, WARS1, ITPKA,
GNG4, POLA2, LRRC20, MAP6D1, PRR15, GSDMD, HJV, SUCO, PRKCQ, CNOT12, LIME1, MOGS, EDEM2, AFF3, RBBP7, RECQL5, HAGHL, SND1, FANCD2, APH1A, PARN, ATP2A1, CAPN1, PSMB8, TMED1,
CD70, ASPM, IL20RB, SEC11C, ZGPAT, YIF1B, NT5C, RNF214, ZC3H3, HSD3B2, ITLN2, CBLB, TFAP2A, MYO5B, PITX1, JADE2, FOXA2, TOMM40, HNRNPUL2, ZNF2, WDR97, RTN2, TOR4A, PPP1R14B, SYNPO2L,
PIK3C2B, IRAK1, COMTD1, TTLL12, CACFD1, ZC2HC1C, KCNK1, MRTFA, GALNT9, PCSK1, LIG3, PDIA4, PSTPIP2, ST3GAL1, R3HCC1L, ARPP21, DHX37, RCC2, SLC24A3, ST3GAL6, CHEK2, ANXA8L1, ANXA8, ANKS3, TRIM69,
CD38, DAPL1, KRT7, PSMG3, GMIP, ADAR, LRRC1
